Organism: Homo sapiens
Source: MSigDB 2026.2.Hs, Human Phenotype Ontology

Members (47):
AGBL1 AKT1 BAP1 CHST6 COL17A1 COL8A2 CTNS DKK1 GDF3 GDF6 GNAQ GRHL2 HLA-B HLA-DRB1 HMBS HTRA1 IL12B KRT16 KRT17 KRT6A KRT6B LRP6 MEOX1 MLX NF2
NTRK1 OVOL2 P4HA2 PDGFB PIK3CA PTPN22 RASA1 SCN9A SLC39A14 SLC4A11 SMARCB1 SMARCE1 SMO SUFU TACSTD2 TCF4 TERT TGFBI TONSL TRAF7 VSX1 ZEB1

Gene list: HP_PAIN_IN_HEAD_AND_NECK_REGION
Pain in head and neck region
Exact source: HP:0046506
